Set: response to chemokine
Species: Homo sapiens
Database: Harmonizome dataset GO Biological Process Annotations 2025
Link: http://amigo.geneontology.org/amigo/term/GO:1990868
Set type: biological process
Association: gene-biological process associations from curated gene annotations
Measurement: association by literature curation

Genes (15):
WNK1, DUSP12, RHOA, SLC12A2, STK39, RIPOR2, FOXC1, LRCH1, ZC3H12A, CCL21, CXCL12, SH2B3, RIPOR1, OXSR1, DOCK8
